protein localization to cell periphery
Bos taurus, Gene Ontology annotations

A process in which a protein is transported to, or maintained in, the cell periphery.

Identifier: GO:1990778
Parent terms: is a intracellular protein localization
Child terms with annotated genes: protein localization to plasma membrane (110); protein localization to cell cortex (1); neurotransmitter receptor transport to plasma membrane (10); protein localization to basolateral plasma membrane (1); protein localization to ciliary membrane (8); protein localization to postsynaptic membrane (22); protein localization to cleavage furrow (1)
Aspect: biological process
Evidence codes: IEA electronic annotation

Genes annotated directly (1):
- GGA1 (golgi associated, gamma adaptin ear containing, ARF binding protein 1): involved in, IEA

Further genes annotated to more specific terms (132):
MYO1F, AP4M1, C1QL2, DPP6, F11R, KCNB2, RAB8A, ARL13A, BLOC1S6, RAB34, WNK3, NHERF2, BSG, VAMP7, RILPL2, GGA2, PALM, RAP1A, CACNG7, LRP6, ZDHHC22, PDZK1, NSG1, RAB7A, KRT18,
ZDHHC5, TSPAN33, ARL3, DUOXA1, CDH1, PIP5K1A, WDR72, RABEP1, MRAP2, CNIH3, ATP1B3, GOLPH3L, GRIP2, LHFPL4, HSP90B1, NSF, AMN, GAK, SPTBN1, EXOC5, SCN3B, VPS35, C1QL3, TSPAN14, LRRC7,
NHERF1, HYCC2, CACNG3, TTC7A, PIGW, KAT2A, ABCA12, ZDHHC7, VAMP5, ACTN2, SYS1, MESD, SCRIB, F1MVC6, G3X756, SACM1L, DYNLT1, PRPH2, BLZF1, RAMP3, EHD4, S100A10, ITGB1BP1, RILPL1, FCHO2,
ROCK2, RAB31, ILK, TESC, TRIP11, TMED2, INPP5K, RAPSN, PACS1, ANK1, RAB26, STX3, EMP2, ARFRP1, HYCC1, ANK3, GPR158, ZFYVE27, PHAF1, BBIP1, GGA3, ERBB2, MRAP, PRKCI, NETO1,
ARF6, FLOT1, NETO2, CCDC88A, VWC2, GOLGA7, ANK2, FLOT2, IFT20, RAMP2, DLG4, PRAM1, TMEM88, ERBIN, NKD2, RAB13, FYB2, EHD1, CRB3, PREPL, SORL1, PACS2, ZDHHC4, PTCH1, CD81,
JUP, TNFRSF1A, TMEM150A, DLG2, ZDHHC2, KCNIP3, RAB11A
